# positive regulation of neuroblast proliferation (GO:0002052)

Organism: Mus musculus
Source: miEAA, GO Annotations indirect mature

microRNAs (135):
- mmu-miR-5101
- mmu-miR-804
- mmu-miR-29a-3p
- mmu-miR-466h-5p
- mmu-miR-203-5p
- mmu-miR-185-5p
- mmu-miR-291a-3p
- mmu-miR-294-5p
- mmu-miR-381-3p
- mmu-miR-466l-3p
- mmu-miR-295-5p
- mmu-miR-106a-5p
- mmu-miR-532-3p
- mmu-miR-5120
- mmu-miR-10b-5p
- mmu-miR-344e-3p
- mmu-miR-467f
- mmu-miR-687
- mmu-miR-214-3p
- mmu-miR-223-3p
- mmu-miR-669o-3p
- mmu-miR-17-5p
- mmu-miR-200c-3p
- mmu-miR-3100-3p
- mmu-miR-669a-3-3p
- mmu-miR-21a-5p
- mmu-miR-3074-2-3p
- mmu-miR-3970
- mmu-miR-324-3p
- mmu-miR-582-5p
- mmu-miR-101a-3p
- mmu-miR-292a-5p
- mmu-miR-1264-3p
- mmu-miR-199a-5p
- mmu-miR-126a-3p
- mmu-miR-546
- mmu-miR-539-3p
- mmu-miR-467g
- mmu-miR-323-3p
- mmu-miR-1892
- mmu-miR-34c-5p
- mmu-miR-297b-3p
- mmu-miR-674-5p
- mmu-miR-186-5p
- mmu-miR-329-3p
- mmu-miR-126a-5p
- mmu-miR-29b-3p
- mmu-miR-706
- mmu-miR-665-3p
- mmu-miR-3079-5p
- mmu-let-7b-5p
- mmu-miR-34a-3p
- mmu-miR-20b-5p
- mmu-miR-466i-3p
- mmu-miR-466e-3p
- mmu-miR-129-5p
- mmu-miR-125b-5p
- mmu-miR-758-3p
- mmu-miR-16-5p
- mmu-miR-150-5p
- mmu-miR-146a-5p
- mmu-miR-344d-3p
- mmu-miR-450b-5p
- mmu-miR-139-5p
- mmu-miR-339-5p
- mmu-miR-20a-5p
- mmu-miR-669m-5p
- mmu-miR-26a-5p
- mmu-miR-200a-3p
- mmu-miR-466l-5p
- mmu-miR-324-5p
- mmu-miR-290a-5p
- mmu-miR-434-3p
- mmu-miR-10a-5p
- mmu-miR-410-3p
- mmu-miR-380-3p
- mmu-miR-9-5p
- mmu-miR-340-5p
- mmu-miR-3089-5p
- mmu-miR-542-3p
- mmu-miR-709
- mmu-miR-466k
- mmu-miR-466a-3p
- mmu-miR-1912-3p
- mmu-miR-690
- mmu-miR-484
- mmu-miR-692
- mmu-miR-146b-5p
- mmu-miR-669m-3p
- mmu-miR-326-3p
- mmu-miR-466f-3p
- mmu-miR-680
- mmu-miR-101b-3p
- mmu-miR-466j
- mmu-miR-466n-5p
- mmu-miR-466m-5p
- mmu-miR-466d-3p
- mmu-miR-138-5p
- mmu-miR-31-5p
- mmu-miR-136-5p
- mmu-miR-466i-5p
- mmu-miR-34a-5p
- mmu-miR-7a-5p
- mmu-miR-1958
- mmu-miR-1192
- mmu-miR-504-5p
- mmu-miR-425-5p
- mmu-miR-1195
- mmu-miR-143-3p
- mmu-miR-499-5p
- mmu-miR-761
- mmu-miR-144-3p
- mmu-miR-93-5p
- mmu-miR-1955-3p
- mmu-miR-203-3p
- mmu-miR-3470a
- mmu-miR-466d-5p
- mmu-miR-466n-3p
- mmu-miR-124-3p
- mmu-miR-17-3p
- mmu-miR-15a-5p
- mmu-miR-134-5p
- mmu-miR-297a-5p
- mmu-miR-3963
- mmu-miR-376c-3p
- mmu-miR-362-5p
- mmu-miR-107-3p
- mmu-miR-495-3p
- mmu-miR-210-3p
- mmu-miR-669f-3p
- mmu-miR-3572-3p
- mmu-miR-362-3p
- mmu-miR-669a-3p
- mmu-miR-146a-3p
- mmu-miR-3473d
